# familial hyperaldosteronism IV

Organism: Rattus norvegicus
Source: Rat Genome Database disease ontology annotations
Evidence codes: ISO sequence orthology

A familial hyperaldosteronism that has material basis in heterozygous mutation in the CACNA1H gene on chromosome 16p13.

Genes annotated directly (1):
- Cacna1h (calcium voltage-gated channel subunit alpha1 H): ISO from OMIM; ISO from ClinVar PMID:12891677

Identifier: DOID:0061250
Synonyms: ALDOSTERONISM, PRIMARY, AND HYPERTENSION; Familial Hyperaldosteronism, Type IV; FH IV; HALD4
Parent terms: is a autosomal dominant disease; is a familial hyperaldosteronism
